Signature: Breast_Charafe-Jauffret06_227genes
Species: Homo sapiens
Database: GeneSigDB
Description: Suppl. Table 4: List of probe sets significantly differentially expressed between basal cell lines and mesenchymal cell lines. Probe sets are ordered according to decreasing DS (discriminating score).
Tissue: Breast
Study organism: Human
Platform: affy_U133Plus2
Source paper: PMID 16288205, GeneTable41

Genes (178):
MMP16, MUC1, MIR205, CKMT1A, ARNT2, ARHGEF40, EHF, FLNC, GULP1, ITGB6, KLK6, TTC28, SCG2, CDH3, AKR1B10, PRSS8, COL6A2, ALPK2, GNG11, PTPN6, RTKN, ADAMTS12, TMEM87A, SPATA20, RNF43,
ACSL1, SUSD6, RNF39, RNF182, SLPI, TMEM134, SERPINA3, MAP1B, MPZL3, SYTL1, RGS7, CDH1, LITAF, CNKSR3, TNIP1, ESRP2, KRT5, NUAK1, TUBB2A, FOSB, CCNL1, IRF6, ZEB1, DRAM2, DPY19L1,
LIMK2, SH3YL1, TACSTD2, RAB25, CLCA2, PDZK1IP1, GRHL2, MAL2, EPB41L4A, S100P, APLP1, IL11, TSTD1, DMAC1, CD99, KLF2, SPINT1, FOXO3, MPP7, AC093323.3, AK5, ZFP36, KCNK1, PRR15L, LOXL2,
OVOL1, PNMA2, EDIL3, BDNF, MYO5B, FAM171A1, NHSL3, ZCCHC24, TRIM29, STRADB, MACC1, ELF3, CDC50B, RHOD, ST14, TRIO, ARHGAP17, SSH3, BCAT1, CRB3, TC2N, EPHA1, GFPT2, ELF1, ZNF165,
SH2B3, TLCD1, S100A14, FZD2, COX5B, KLK5, LCN2, SKIC8, FGFBP1, GAREM1, CBLC, CD24P4, SLC49A4, RBM24, MB21D2, TMEM183A, S100A8, CIBAR1P1, RP1-44A20.4, F11R, BSPRY, C1orf116, TMEM191A, RBL2, UTRN,
DSG3, KRT16, OVOL2, MBNL3, SH2D3A, APRT, KRT15, DUSP16, FBXL7, GJB3, CMTM3, PPL, CCDC74A, ADGRF1, SHOX2, TSC22D3, ELMO3, MAF, C6orf132, PRRG4, CDS1, STEAP4, ESRP1, SEMA3A, CRYBG1,
SLC11A2, BLNK, RNF144B, PPP1R14C, FXYD3, GRAMD2A, DMKN, PROM2, SCNN1A, KIF3C, SPINT2, PKP3, SETD6, OSER1, HOOK2, ENTPD2, MARVELD2, GSN, ITPA, TRAF3, SERPINB5, EMC10, LAD1, GRB10, KIAA0040,
ATP1A1, GRK5, PFKP
